Disease: Urgency of micturition
Species: Homo sapiens
Database: DisGeNET, all sources
UMLS: C0085606
Class: Sign or Symptom

Score 0.1 to 0.3 (35):
ADH1C, ABCD1, GBA1, GLUD2, HSPD1, INHBA, KCNC3, KIF5A, LMNB1, MAPT, NR4A2, ALDH18A1, RTN2, ATXN2, ATXN8OS, SNCA, SPAST, SPG7, TBP, CACNA1G, SNCAIP, LRIG2, WASHC5, ZFYVE26, ATXN10,
SACS, COQ2, ATL1, TRPV4, PINK1, FA2H, SPG11, MARS2, NIPA1, CPT1C

Score below 0.1, mostly text-mined (5):
- HSP90B2P (heat shock protein 90 beta family member 2, pseudogene)
- CIT (citron rho-interacting serine/threonine kinase)
- ZNF521 (zinc finger protein 521)
- DDX4 (DEAD-box helicase 4)
- ADAMTS16 (ADAM metallopeptidase with thrombospondin type 1 motif 16)
